# dilated cardiomyopathy 2B

Organism: Homo sapiens
Source: Rat Genome Database disease ontology annotations
Evidence codes: IAGP association of genotype and phenotype

A dilated cardiomyopathy that has material basis in mutation in the GATAD1 gene on chromosome 7q21.

Genes annotated directly (1):
- GATAD1 (GATA zinc finger domain containing 1): IAGP from ClinVar; IAGP from OMIM; IAGP from ClinVar PMID:17576681; 4 more

Identifier: DOID:0110441
Synonyms: CMD2B
Parent terms: is a autosomal recessive disease; is a dilated cardiomyopathy
